Organism: Homo sapiens
Source: Gene Ontology annotations
Aspect: biological process
Evidence codes: IEA electronic annotation; NAS non-traceable author statement; TAS traceable author statement

Genes annotated directly (8):
- DDB1 (damage specific DNA binding protein 1): involved in, NAS PMID:34065512
- PUM1 (pumilio RNA binding family member 1): involved in, TAS PMID:18776931
- DCAF12 (DDB1 and CUL4 associated factor 12): involved in, NAS PMID:34065512
- RBX1 (ring-box 1): involved in, NAS PMID:34065512
- PUM2 (pumilio RNA binding family member 2): involved in, TAS PMID:18776931
- CUL4A (cullin 4A): involved in, NAS PMID:34065512
- CUL4B (cullin 4B): involved in, NAS PMID:34065512
- MAEL (maelstrom spermatogenic transposon silencer): involved in, IEA

Complexes and other annotated entities (2):
- CRL4-DCAF12 E3 ubiquitin ligase complex, CUL4A variant: involved in, NAS PMID:34065512
- CRL4-DCAF12 E3 ubiquitin ligase complex, CUL4B variant: involved in, NAS PMID:34065512

Further genes annotated to more specific terms (26):
- DGCR8 (DGCR8 microprocessor complex subunit)
- IL6 (interleukin 6)
- HNF1A (HNF1 homeobox A)
- BMP4 (bone morphogenetic protein 4)
- RIPK1 (receptor interacting serine/threonine kinase 1)
- ELOC (elongin C)
- FXR1 (FMR1 autosomal homolog 1)
- LIN28A (lin-28 RNA binding posttranscriptional regulator A)
- OIP5-AS1 (OIP5 antisense RNA 1)
- LINC-ROR (long independently transcribed non-coding RNA, regulator of reprogramming)
- TRUB1 (TruB pseudouridine synthase family member 1)
- TIAL1 (TIA1 cytotoxic granule associated RNA binding protein like 1)
- DND1 (DND microRNA-mediated repression inhibitor 1)
- STAT3 (signal transducer and activator of transcription 3)
- FMR1 (fragile X messenger ribonucleoprotein 1)
- LINC00115 (long independently transcribed non-coding RNA 115)
- ZSWIM8 (zinc finger SWIM-type containing 8)
- ZC3H10 (zinc finger CCCH-type containing 10)
- ZFP36 (ZFP36 zinc finger CCCH-type)
- BCDIN3D (BCDIN3 domain containing RNA methyltransferase)
- LIN28B (lin-28 RNA binding posttranscriptional regulator B)
- ELAVL1 (ELAV like RNA binding protein 1)
- ELOB (elongin B)
- HOXB-AS3 (HOXB cluster antisense RNA 3)
- TGFB1 (transforming growth factor beta 1)
- TENT2 (terminal nucleotidyltransferase 2)

GO term: regulation of miRNA-mediated gene silencing
A process that modulates the rate, frequency, or extent of the downregulation of gene expression through the action of microRNAs (miRNAs).
Identifier: GO:0060964
Synonyms: regulation of gene silencing by microRNA; regulation of gene silencing by miRNA
Parent terms: is a regulation of post-transcriptional gene silencing by regulatory ncRNA
Regulates: regulates miRNA-mediated post-transcriptional gene silencing
Child terms with annotated genes: negative regulation of miRNA-mediated gene silencing (18); positive regulation of miRNA-mediated gene silencing (11)
